# pattern recognition receptor activity

Organism: Gallus gallus
Source: Gene Ontology annotations
Aspect: molecular function
Evidence codes: IBA biological aspect of ancestor; IEA electronic annotation

Combining with a pathogen-associated molecular pattern (PAMP), a structure conserved among microbial species to initiate an innate immune response.

Genes annotated directly: enables, IEA (4):
C1QTNF6, IFIH1, NOD1, TLR3

Genes annotated directly: enables, IBA (4):
- CARD8 (caspase recruitment domain family, member 8)
- CLEC19A (C-type lectin domain containing 19A)
- COLEC12 (collectin subfamily member 12)
- LOC396477 (hepatic lectin)

Further genes annotated to more specific terms (6):
PTAFR LY96 TLR4 CD36 SCARB1 PGLYRP2

Identifier: GO:0038187
Synonyms: PRR; PRR activity
Parent terms: is a signaling receptor activity
Child terms with annotated genes: lipopolysaccharide immune receptor activity (4); peptidoglycan immune receptor activity (1); lipoteichoic acid immune receptor activity (1)
